GO term: negative regulation of nuclear-transcribed mRNA catabolic process, deadenylation-dependent decay
Species: Gallus gallus
Database: Gene Ontology annotations
Description: Any process that stops, prevents or reduces the frequency, rate or extent of nuclear-transcribed mRNA catabolic process, deadenylation-dependent decay.
Identifier: GO:1900152
Synonyms: down regulation of deadenylation-dependent mRNA decay; down regulation of mRNA breakdown, deadenylation-dependent decay; down regulation of mRNA catabolic process, deadenylation-dependent; down regulation of mRNA catabolic process, deadenylylation-dependent; down regulation of mRNA catabolism, deadenylation-dependent; down regulation of mRNA catabolism, deadenylylation-dependent
Parent terms: is a regulation of nuclear-transcribed mRNA catabolic process, deadenylation-dependent decay; is a negative regulation of mRNA catabolic process
Regulates: negatively regulates nuclear-transcribed mRNA catabolic process, deadenylation-dependent decay
Child terms with annotated genes: negative regulation of nuclear-transcribed mRNA poly(A) tail shortening (2)
Aspect: biological process
Evidence codes: IEA electronic annotation

Genes annotated directly: involved in, IEA (6):
IGF2BP1 CSDE1 HNRNPU PAIP1 YBX1 HNRNPD

Further genes annotated to more specific terms (2):
PAPD5, PAPD7
